# CLN4 disease

Organism: Homo sapiens
Source: Orphanet rare diseases and associated genes

A rare neuronal ceroid lipofuscinosis characterized by adult-onset (20-early 30 years) progressive generalized tonic-clonic and myoclonic seizures, speech deterioration, dementia and ataxia. Some patients may also exhibit Parkinsonism. Visual impairment is usually not present. This is the only ceroid lipofuscinosis form inherited dominantly.

Associated genes (1):
- DNAJC5 (DnaJ heat shock protein family (Hsp40) member C5): disease-causing germline mutation(s), PMID:27629553

Identifier: ORPHA:228343
Parent terms: is a Neuronal ceroid lipofuscinosis; is a Progressive myoclonic epilepsy
